Compounds and their targets, Probes & Drugs
Organism: Homo sapiens
Each line gives the genes, then the name.

MAPT (biochemical pActivity 4.55); SKA (biochemical pActivity 5.09); ATM (biochemical pActivity 4.4) -> ML134 Analog
MAPT (biochemical pActivity 4.55); TGR (biochemical pActivity 6.5) -> PD226776
MAPT (biochemical pActivity 4.55); THRB (biochemical pActivity 5.0) -> PD226714
MAPT (biochemical pActivity 4.55); TOPB (biochemical pActivity 4.37); HTT (biochemical pActivity 4.45) -> WAY-298654
MAPT (biochemical pActivity 4.57) -> WAY-601866
MAPT (biochemical pActivity 4.57) -> PD233064
MAPT (biochemical pActivity 4.58) -> PD227620
MAPT (biochemical pActivity 4.58) -> PD228416
MAPT (biochemical pActivity 4.58); LMNA (biochemical pActivity 8.3) -> PD230407
MAPT (biochemical pActivity 4.58); RORC (biochemical pActivity 4.95); MAPK1 (biochemical pActivity 4.9) -> PD229918
MAPT (biochemical pActivity 4.58); SMN1 (biochemical pActivity 7.0); ALDH1A1 (biochemical pActivity 4.8) -> L-744832
MAPT (biochemical pActivity 4.6) -> ML287 Analog
MAPT (biochemical pActivity 4.6) -> NSC30260
MAPT (biochemical pActivity 4.6) -> N-Benzylnaltrindole hydrochloride
MAPT (biochemical pActivity 4.6) -> WAY-330390
MAPT (biochemical pActivity 4.6) -> PD148537
MAPT (biochemical pActivity 4.6) -> Naloxonazine dihydrochloride
MAPT (biochemical pActivity 4.6) -> WAY-313201
MAPT (biochemical pActivity 4.6) -> PD226793
MAPT (biochemical pActivity 4.6) -> PD227318
MAPT (biochemical pActivity 4.6) -> PD228242
MAPT (biochemical pActivity 4.6) -> PD228563
MAPT (biochemical pActivity 4.6) -> PD229411
MAPT (biochemical pActivity 4.6) -> PD229551
MAPT (biochemical pActivity 4.6) -> PD230912
MAPT (biochemical pActivity 4.6) -> PD233150
MAPT (biochemical pActivity 4.6) -> PD233198
MAPT (biochemical pActivity 4.6); ALDH1A1 (biochemical pActivity 4.45); RORC (biochemical pActivity 6.55) -> WAY-353251
MAPT (biochemical pActivity 4.6); AMPC (biochemical pActivity 4.45); FOLP (inhibitor; drug target) -> SULFAMERAZINE
MAPT (biochemical pActivity 4.6); AMPC (biochemical pActivity 6.15) -> PD232432
MAPT (biochemical pActivity 4.6); FTL (biochemical pActivity 4.45); NPSR1 (biochemical pActivity 4.9) -> PD227045
MAPT (biochemical pActivity 4.6); LMNA (biochemical pActivity 4.45); REP (biochemical pActivity 5.61) -> LANA-IN-1
MAPT (biochemical pActivity 4.6); LMNA (biochemical pActivity 4.55) -> PD120584
MAPT (biochemical pActivity 4.6); LMNA (biochemical pActivity 5.2) -> PD227848
MAPT (biochemical pActivity 4.6); LMNA (biochemical pActivity 5.95); TP53 (biochemical pActivity 4.9) -> PD227588
MAPT (biochemical pActivity 4.6); LMNA (biochemical pActivity 8.49) -> PD232834
MAPT (biochemical pActivity 4.6); RAC1 (biochemical pActivity 5.0; cellular pActivity 4.02) -> NSC 23766
MAPT (biochemical pActivity 4.6); RORC (biochemical pActivity 4.72); FFP (biochemical pActivity 4.6) -> WAY-304688
MAPT (biochemical pActivity 4.6); TGR (biochemical pActivity 4.35); LMNA (biochemical pActivity 4.75) -> PD230821
MAPT (biochemical pActivity 4.6); TGR (biochemical pActivity 6.1); FFP (biochemical pActivity 4.35) -> PD228322
